microRNA set: FOXO3
Species: Homo sapiens
Database: miEAA, miRTarBase mature

microRNAs (63):
hsa-miR-218-5p, hsa-miR-221-3p, hsa-miR-96-5p, hsa-miR-6747-3p, hsa-miR-744-5p, hsa-miR-1976, hsa-miR-31-5p, hsa-miR-520a-5p, hsa-miR-4279, hsa-miR-5089-5p, hsa-miR-4786-3p, hsa-miR-155-5p, hsa-miR-590-5p, hsa-miR-23b-5p, hsa-miR-4795-5p, hsa-miR-665, hsa-miR-9-5p, hsa-miR-29a-3p, hsa-miR-1179, hsa-miR-4714-3p, hsa-miR-21-5p, hsa-miR-615-3p, hsa-miR-592, hsa-miR-4275, hsa-miR-182-5p,
hsa-miR-548c-3p, hsa-miR-126-5p, hsa-miR-1228-3p, hsa-miR-4722-3p, hsa-miR-6727-3p, hsa-miR-6506-5p, hsa-miR-621, hsa-miR-126-3p, hsa-let-7c-5p, hsa-miR-340-5p, hsa-miR-217-5p, hsa-miR-4328, hsa-miR-23a-3p, hsa-miR-6079, hsa-miR-3622b-3p, hsa-miR-142-5p, hsa-miR-93-5p, hsa-miR-100-3p, hsa-miR-3622a-3p, hsa-miR-6069, hsa-miR-498-5p, hsa-miR-3927-5p, hsa-miR-6882-5p, hsa-miR-6832-3p, hsa-miR-6828-5p,
hsa-miR-548av-3p, hsa-miR-4795-3p, hsa-miR-671-5p, hsa-miR-26a-5p, hsa-miR-525-5p, hsa-miR-30c-5p, hsa-miR-335-5p, hsa-miR-5590-3p, hsa-miR-223-3p, hsa-miR-222-3p, hsa-miR-619-5p, hsa-miR-197-3p, hsa-miR-23a-5p
